# GSK2833503A

Organism: Homo sapiens
Source: Probes & Drugs

Targets (7):
- TRPV4 (transient receptor potential cation channel subfamily V member 4): biochemical pActivity 4.9
- SCN5A (sodium voltage-gated channel alpha subunit 5): biochemical pActivity 5.48
- TRPA1 (transient receptor potential cation channel subfamily A member 1): biochemical pActivity 4.6
- TRPC6 (transient receptor potential cation channel subfamily C member 6): blocker; biochemical pActivity 8.52; cellular pActivity 7.8
- TRPV1 (transient receptor potential cation channel subfamily V member 1): biochemical pActivity 5.2
- CACNA1C (calcium voltage-gated channel subunit alpha1 C): biochemical pActivity 5.0
- TRPC3 (transient receptor potential cation channel subfamily C member 3): blocker; biochemical pActivity 7.68; cellular pActivity 7.0
